Organism: Mus musculus
Source: Rat Genome Database disease ontology annotations
Evidence codes: IMP mutant phenotype; ISO sequence orthology

Genes annotated directly (48):
- Acvrl1 (activin A receptor, type II-like 1): ISO from ClinVar PMID:25741868
- Ap2m1 (adaptor-related protein complex 2, mu 1 subunit): ISO from ClinVar PMID:25741868
- Asxl1 (ASXL transcriptional regulator 1): ISO from ClinVar PMID:25741868
- Asxl2 (ASXL transcriptional regulator 2): ISO from ClinVar PMID:27693232
- Btd (biotinidase): ISO from ClinVar PMID:10206677
- Cacna1e (calcium channel, voltage-dependent, R type, alpha 1E subunit): ISO from ClinVar PMID:30343943
- Chd2 (chromodomain helicase DNA binding protein 2): ISO from ClinVar PMID:25741868
- Cntnap1 (contactin associated protein-like 1): ISO from ClinVar PMID:25741868
- Crebbp (CREB binding protein): ISO from ClinVar PMID:25741868
- Efemp1 (epidermal growth factor-containing fibulin-like extracellular matrix protein 1): ISO from ClinVar PMID:25741868
- Elmo2 (engulfment and cell motility 2): ISO from ClinVar PMID:25741868
- Eln (elastin): ISO from ClinVar PMID:10190538
- Fbn1 (fibrillin 1): ISO from ClinVar PMID:16571647
- Fgd1 (FYVE, RhoGEF and PH domain containing 1): ISO from ClinVar PMID:14560308
- Foxg1 (forkhead box G1): ISO from ClinVar PMID:25741868
- Foxo1 (forkhead box O1): IMP PMID:17254969
- Foxo3 (forkhead box O3): IMP PMID:17254969
- Foxo4 (forkhead box O4): IMP PMID:17254969
- Foxp1 (forkhead box P1): ISO from ClinVar PMID:25741868
- Gnaq (guanine nucleotide binding protein, alpha q polypeptide): ISO from ClinVar PMID:23656586
- Gtf3c1 (general transcription factor III C 1): ISO from ClinVar PMID:32641753
- Hesx1 (homeobox gene expressed in ES cells): ISO from ClinVar PMID:19093031
- Idh1 (isocitrate dehydrogenase 1 (NADP+), soluble): ISO from CTD PMID:22057234
- Idh2 (isocitrate dehydrogenase 2 (NADP+), mitochondrial): ISO from CTD PMID:22057234
- Ighmbp2 (immunoglobulin mu DNA binding protein 2): ISO from ClinVar PMID:26392352
- Kat6b (K(lysine) acetyltransferase 6B): ISO from ClinVar PMID:22265014
- Kcnq2 (potassium voltage-gated channel, subfamily Q, member 2): ISO from ClinVar PMID:23934111
- Klhl7 (kelch-like 7): ISO from ClinVar PMID:25741868
- Krt9 (keratin 9): ISO from ClinVar PMID:22262370
- Map2k1 (mitogen-activated protein kinase kinase 1): ISO from ClinVar PMID:12370306
- Med13l (mediator complex subunit 13-like): ISO from ClinVar PMID:25712080
- Mef2c (myocyte enhancer factor 2C): ISO from ClinVar PMID:25741868
- Mmp2 (matrix metallopeptidase 2): ISO PMID:19821096
- Morc2a (microrchidia 2A): ISO from ClinVar PMID:25741868
- Nf1 (neurofibromin 1): ISO from ClinVar PMID:10712197
- Nipbl (NIPBL cohesin loading factor): ISO from ClinVar PMID:25125236
- Pik3ca (phosphatidylinositol-4,5-bisphosphate 3-kinase catalytic subunit alpha): ISO from ClinVar PMID:15016963
- Pkd1 (polycystin 1, transient receptor potential channel interacting): ISO from ClinVar PMID:22367170
- Pten (phosphatase and tensin homolog): ISO from ClinVar PMID:21194675; ISO from CTD PMID:9286463
- Ryr1 (ryanodine receptor 1, skeletal muscle): ISO from ClinVar PMID:23558838
- Sbds (SBDS ribosome maturation factor): ISO from ClinVar PMID:12496757
- Scn2a (sodium channel, voltage-gated, type II, alpha): ISO from ClinVar PMID:18414213
- Slc2a1 (solute carrier family 2 (facilitated glucose transporter), member 1): ISO PMID:10665907
- Spen (spen family transcription repressor): ISO from ClinVar PMID:25741868
- Sptan1 (spectrin alpha, non-erythrocytic 1): ISO from ClinVar PMID:25741868
- Trpv4 (transient receptor potential cation channel, subfamily V, member 4): ISO from ClinVar PMID:22675077
- Tsc2 (TSC complex subunit 2): IMP PMID:10096549
- Yap1 (yes-associated protein 1): ISO from CTD PMID:31351048

Genes annotated directly: ISO from ClinVar (6):
- Tcf12 (transcription factor 12)
- Asxl3 (ASXL transcriptional regulator 3)
- Tubb5 (tubulin, beta 5 class I)
- Hivep2 (human immunodeficiency virus type I enhancer binding protein 2)
- Champ1 (chromosome alignment maintaining phosphoprotein 1)
- Rnf213 (ring finger protein 213)

Further genes annotated to more specific terms (110):
- Ace (angiotensin I converting enzyme)
- Ackr1 (atypical chemokine receptor 1)
- Adgrv1 (adhesion G protein-coupled receptor V1)
- Aloxe3 (arachidonate lipoxygenase 3)
- Angpt2 (angiopoietin 2)
- Antxr1 (anthrax toxin receptor 1)
- Arrb1 (arrestin, beta 1)
- Arrb2 (arrestin, beta 2)
- Bcor (BCL6 interacting corepressor)
- Bmp2 (bone morphogenetic protein 2)
- Braf (B-Raf proto-oncogene, serine/threonine kinase)
- Brd4 (bromodomain containing 4)
- Cacna1h (calcium channel, voltage-dependent, T type, alpha 1H subunit)
- Cand2 (cullin associated and neddylation dissociated 2 (putative))
- Ccm2 (cerebral cavernous malformation 2)
- Ccn1 (cellular communication network factor 1)
- Ccnd1 (cyclin D1)
- Ccnh (cyclin H)
- Cdh2 (cadherin 2)
- Celsr1 (cadherin, EGF LAG seven-pass G-type receptor 1)
- Cftr (CF transmembrane conductance regulator)
- Col1a1 (collagen, type I, alpha 1)
- Col4a1 (collagen, type IV, alpha 1)
- Cxcr4 (C-X-C motif chemokine receptor 4)
- Des (desmin)
- Dll4 (delta like canonical Notch ligand 4)
- Egfr (epidermal growth factor receptor)
- Eif2ak4 (eukaryotic translation initiation factor 2 alpha kinase 4)
- Eng (endoglin)
- Ep300 (E1A binding protein p300)
- Epas1 (endothelial PAS domain protein 1)
- Ephb4 (Eph receptor B4)
- Fat4 (FAT atypical cadherin 4)
- Fgb (fibrinogen beta chain)
- Fgf2 (fibroblast growth factor 2)
- Fgfr2 (fibroblast growth factor receptor 2)
- Flt1 (FMS-like tyrosine kinase 1)
- Flt4 (FMS-like tyrosine kinase 4)
- Fn1 (fibronectin 1)
- Ggcx (gamma-glutamyl carboxylase)
- Gja4 (gap junction protein, alpha 4)
- Gla (galactosidase, alpha)
- Gli2 (GLI-Kruppel family member GLI2)
- Glmn (glomulin, FKBP associated protein)
- Gm36566 (predicted gene, 36566)
- Gna14 (guanine nucleotide binding protein, alpha 14)
- H3f3a (H3.3 histone A)
- Hey1 (hairy/enhancer-of-split related with YRPW motif 1)
- Hif1a (hypoxia inducible factor 1, alpha subunit)
- Ifna2 (interferon alpha 2)
- Il17rd (interleukin 17 receptor D)
- Il6 (interleukin 6)
- Ildr1 (immunoglobulin-like domain containing receptor 1)
- Kat6a (K(lysine) acetyltransferase 6A)
- Kdr (kinase insert domain protein receptor)
- Kif1a (kinesin family member 1A)
- Kmt5a (lysine methyltransferase 5A)
- Kras (Kras proto-oncogene, GTPase)
- Krit1 (KRIT1, ankyrin repeat containing)
- Lemd3 (LEM domain containing 3)
- Macf1 (microtubule-actin crosslinking factor 1)
- Map2 (microtubule-associated protein 2)
- Map3k3 (mitogen-activated protein kinase kinase kinase 3)
- Map4k4 (mitogen-activated protein kinase kinase kinase kinase 4)
- Mecp2 (methyl CpG binding protein 2)
- Mir10a (microRNA 10a)
- Mir193a (microRNA 193a)
- Mir210 (microRNA 210)
- Mir214 (microRNA 214)
- Mir34a (microRNA 34a)
- Mir486 (microRNA 486)
- Mmp3 (matrix metallopeptidase 3)
- Mmp9 (matrix metallopeptidase 9)
- Myh9 (myosin, heavy polypeptide 9, non-muscle)
- Naga (N-acetyl galactosaminidase, alpha)
- Ndrg1 (N-myc downstream regulated gene 1)
- Nfix (nuclear factor I/X)
- Nlrp3 (NLR family, pyrin domain containing 3)
- Nos3 (nitric oxide synthase 3, endothelial cell)
- Notch1 (notch 1)
- Notch3 (notch 3)
- Notch4 (notch 4)
- Npc1 (NPC intracellular cholesterol transporter 1)
- Ogt (O-linked N-acetylglucosamine (GlcNAc) transferase (UDP-N-acetylglucosamine:polypeptide-N-acetylglucosaminyl transferase))
- Pah (phenylalanine hydroxylase)
- Pdcd10 (programmed cell death 10)
- Phip (pleckstrin homology domain interacting protein)
- Pitpnm3 (PITPNM family member 3)
- Pon1 (paraoxonase 1)
- Prex2 (phosphatidylinositol-3,4,5-trisphosphate-dependent Rac exchange factor 2)
- Ptgis (prostaglandin I2 (prostacyclin) synthase)
- Ptpn11 (protein tyrosine phosphatase, non-receptor type 11)
- Rab5c (RAB5C, member RAS oncogene family)
- Rasa1 (RAS p21 protein activator 1)
- Rbp4 (retinol binding protein 4, plasma)
- Rft1 (RFT1 homolog)
- Sars1 (seryl-tRNA synthetase 1)
- Septin9 (septin 9)
- Shoc2 (Shoc2, leucine rich repeat scaffold protein)
- Slc17a5 (solute carrier family 17 (anion/sugar transporter), member 5)
- Slc18a1 (solute carrier family 18 (vesicular monoamine), member 1)
- Sos1 (SOS Ras/Rac guanine nucleotide exchange factor 1)
- Stambp (STAM binding protein)
- Tek (TEK receptor tyrosine kinase)
- Timp4 (tissue inhibitor of metalloproteinase 4)
- Tmtc4 (transmembrane and tetratricopeptide repeat containing 4)
- Trit1 (tRNA isopentenyltransferase 1)
- Vegfa (vascular endothelial growth factor A)
- Vhl (von Hippel-Lindau tumor suppressor)
- Zfyve16 (zinc finger, FYVE domain containing 16)

Disease: hemangioma
A cardiovascular organ benign neoplasm that has material basis in endothelial cells that line blood vessels and is characterized by increased number of normal or abnormal vessels filled with blood.
Identifier: DOID:255
Synonyms: angioma; chorangioma; chorangiomas; hemangiomas
Parent terms: is a cell type benign neoplasm; is a cardiovascular organ benign neoplasm; is a Vascular Tissue Neoplasms
Child terms with annotated genes: Cowden syndrome 1 (5); Sturge-Weber syndrome (7); arteriovenous malformation (58); hemangioma of intra-abdominal structure (1); capillary hemangioma (39); skin hemangioma (4); cavernous hemangioma (24); central nervous system hemangioma (15); hemangioblastoma (16); Hemangioendothelioma (2); Central Nervous System Venous Angioma (3); Kasabach-Merritt Syndrome (1)
